Organism: Homo sapiens
Source: Harmonizome dataset CORUM Protein Complexes
Set type: protein complex
Association: protein-protein complex associations from curated complexes
Measurement: association by literature curation

Genes (7):
GTF3C1, GTF3C2, GTF3C3, GTF3C4, GTF3C5, SUB1, TOP1

Set: TFIIIC containing-TOP1-SUB1 complex
Link: http://mips.helmholtz-muenchen.de/genre/proj/corum/complexdetails.html?id=1106
